Organism: Homo sapiens
Source: Harmonizome dataset GO Biological Process Annotations 2023
Set type: biological process
Association: gene-biological process associations from curated gene annotations
Measurement: association by literature curation

Genes (7):
ID2, EGR1, NCOR1, CIART, USP2, PTEN, MTA1

Gene list: locomotor rhythm
The rhythm of the locomotor activity of an organism during its 24 hour activity cycle. (Gene Ontology, GO_0045475)
Link: http://amigo.geneontology.org/amigo/term/GO_0045475
